Organism: Drosophila melanogaster
Source: ChIP-Atlas target genes
Method: ChIP-seq peaks within 1 kb of the transcription start site, averaged over public experiments; at most 1,000 genes are listed

Genes ranked by mean peak score (1000):
CG43711 mRpL11 HtrA2 Ste12DOR c12.2 c12.1 sowah PolrMT CG14339 mi RabX1 car Grip84 unc Dis3 Rrp5 CG15445 Nup44A ACC CG33170 CG33169 CG6073 CG34130 Nf-YB CG17712
CG17648 CG10462 Dpm3 mTTF Pex1 CG4293 Appl CG42340 CG3918 mago Tmtc3 plx Rab23 Tpst CG46311 SCCRO4 Pex23 px CG3520 CG11362 PAN2 AIMP1 Cdc5 CG1233 alien
Try29F CG18661 FAM21 CG11180 udd Cul4 CG3358 mIF2 CG8834 CG8520 CG12818 Bruce Ulp1 Ppcs CG9175 CG3626 Sap47 CG33096 CG33095 Wdr81 RhoGEF3 l(3)76BDm cnn Golgin97 asf1
CG7785 trbd prod dmt htk ema cos Dhx15 Spn88Eb Mau2 CG1354 pico Nup205 ND-B14.7 boca Vps13 Rpe RpL24-like Bulli CG5276 CG10147 Gbeta76C CG8765 jagn Sirt4
CG4119 mdlc CG4390 dre4 Sirt2 CG4360 eIF2Bepsilon RpS21 Ocrl CG5292 CG3104 CG2991 puml TTLL12 Myo31DF KLHL18 GCC185 CG6094 CG32547 LeuRS-m Dhc64C CASK CG8204 shtd bol
Vps36 Liprin-beta Dhpr CG6299 CG6294 Srp54k Gen CG7692 CG3894 CG12848 Bre1 kel tweek osi CG42556 mRpS11 apt Ns1 CG30184 Baldspot Ilk G9a CG3038 Trmt112 CG10898
cmb VhaAC45 Mgat1 Gnptab CG43308 ZnT49B CG8778 CG3609 CG15390 Atxn7 trc Polr2F CG7914 CG32221 CG14194 Usp32 Rab8 CG8950 Mov10 bs Rpp20 COX6B CG33932 CG18809 woc
Eip63E unc-4 stau Spn55B Set2 RNaseZ Git Elp2 CG1998 CG12909 CG33230 CG13926 ABCB7 unc-104 Rpn9 Incenp Hmgcr Br140 ssh Nmnat PolA2 CG31064 CG2519 Rab2 Mob4
CG6005 CG14286 CG14285 botv asrij YME1L CSN7 CG15117 CG5214 CG17734 Tsp42Ee Tsp42Ed CG3548 ATPsynF bug Sfmbt JMJD7 Diap2 CG5439 CG43925 CG18011 CG10738 Ltn1 CG9300 IntS14
CG5080 Arp2 Sras ScsbetaG Pex11 CG8320 CG8314 hiw beag Xrcc2 Pgant7 Naprt ND-B18 CG4282 CG42814 CG42813 CG30096 Ada rngo msl-1 fu CG6659 CG2321 CG2006 CG10336
Cdc50 dup SRPK MFS15 Lkb1 Frl CG9588 CG13484 TyrRS Spt RpL35 Rab18 CG8243 CG6282 CG5989 CG33158 fry CG16717 fal Sym RpL34b Mms19 Madm Kat60 Idh3b
IKKepsilon CG8132 CG6833 CG6195 CG31678 CG31220 Polr1E RabGGTa ninaB f-cup Polr2J CG15141 msk Pih1D1 MRP Arp3 qless mRpL32 Syx13 PDCD-5 MED10 Hsc20 ergic53 eIF2alpha RpL37-1 RpL37A
Idh3a HDAC6 CoRest CG9114 CG8613 CG17562 CG12783 CG11601 CG10340 zf30C PpV RtGEF La CG9467 CG8526 zpg eIF2Balpha Vps13B Rexo5 Nsf2 l(2)34Fd TAF1C-like Rab14 Nup93-1 MESK2
MED4 Clic Cdc27 pds5 Mppe CG17816 ArgRS-m oc mRpL48 CG6621 CG2224 CG17660 CDase nmdyn-D6 mRpS25 mRpL52 ash1 Taf6 Roc2 CG12107 Buffy Rop Ras64B CG6567 CG4511
CG32537 CG32536 ATbp Spt7 CG5916 Mic26-27 CG15814 grsm Spc25 Rbf2 Dronc CG6685 CG3651 CG32856 cue Taf7 Psa Pgant6 EMC1 CROT CG5902 CG13603 CG12877 rept nudC
mRpL21 Vps33B Fur1 CG9674 spag sicily atms Glo1 DnaJ-60 Chchd3 CG44088 CG42568 slmb Gss2 Gss1 CG5793 fab1 dome Ubqn Sf3a1 Rnb Lrr47 Irc Fatp1 Drice
CG7556 CG7453 CG33981 sra NELF-B ERR CG8366 CG12155 Bin1 Atg18a csw bor asun Tpc1 CG7492 CG7220 CG1965 Daao1 CG1105 fipi CG3294 Plod p38b oaf disp
aux Slh RpL7 Ripalpha ECSIT Cpsf6 CG9008 CG31516 ari-1 Rcc1 CG4238 PAPLA1 psidin mu2 cic Taf1 PIG-L Cnb msl-3 UQCR-C1 Rab1 Ntmt Lap1 Idi CycC
peo ClpX BBS1 AP-2sigma Agps dock Taf12 Rab26 Pc Ho Glos CG3862 CG2938 CG2004 CG1785 bai Ythdf Vps16A Usp15-31 TrpRS Tm1 Spt20 NiPp1 CG6805 chm
CG6418 CG4612 Brca2 Blos4 Slik Rpn8 RpS26 ClpP CG8089 CG7544 CtsL4 CG12093 Atg2 fy emb UQCR-Q RIOK2 Nelf-A GlnRS Fpgs1 CG34250 CG3337 CG1463 Hr39 CG6153
CG31626 CCT4 Rs1 RagC-D Alg3 hoip XNP RhoU Pka-C1 Naxe CG5116 CG42488 xit ssx fl(2)d VhaM9.7-b Tim10 Ppcdc Pp1alpha-96A Nf-YC COX8 CG8675 CG6254 CG42497 CG42496
CG14322 CG13339 tank CG12194 sl fdl dsd cutlet Tusp Nmda1 Meltrin CG42788 CG31955 AspRS gudu dmpd Sms Rad60 INPP5E Hr96 Galk EloA EMC6 CG5149 CG5068
CG17065 CG11030 yem smg mRpL53 TppII RIOK1 ND-MWFE Dd Ctl2 Coq7 CG7339 CG5087 CG33155 CG1486 superdeath Alg13 CG14270 CG12219 CG10803 AGO1 smo retm l(1)10Bb frj
a6 Trf MED20 Gapvd1 CG17078 CG15047 CG15042 rdx pps loj Ugt316A1 Tlk Tig Sfxn2 Rala Fic Dip-C sordd1 CG3061 CG10467 BTBD9 Atg8a mRpL40 Traf6 Sec10
Ranbp21 Ptpa Papss GIIIspla2 Elys Cog8 Capr CG9662 Dolk CG15412 CG10383 CG10338 primo-2 primo-1 mRpL35 Vha44 Septin4 ND-B17 Mitofilin Hmgs Fancm CPT2 CG4678 Argp CG31223
CG10347 Adss ATP7 Upf1 Ppt2 COX7AL2 CG2260 CG10874 Atx2 smid jet drpr SmE Setd3 SMSr Pex16 Pex14 Jon25Biii JMJD4 CG7326 Dora CG34132 CG14561 l(2)gd1 Tango6
Su(var)2-HP2 Sirt7 Sec61beta RpL30 Reps Nak inaE Srrm1 Regnase-1 Pdrg1 Pal1 Mef2 DCTN1-p150 CtsB CkIIbeta CG8833 CG6066 CG5880 CG31122 CG11403 amrt CG10864 Unc-76 Rabex-5 MFS10
Jasper GstE14 CG4679 CG32638 CG16903 CG15717 CG15528 tko hppy THADA Sin1 RNASEK OXA1L Hr78 Hers CG17385 ssp6 gek enok WRNexo Vps29 Tfb4 Srp14 Rae1 Nup43
EloB CG9801 Nasp CG6610 CG3631 CG13295 CG10038 wds strat shv rdgBbeta mtsh lap crq Ythdc1 Psn Pde11 Las Hacl Eaf CG15160 CG13760 CG12010 CG10055 ttm50
su(Hw) Tcs3 Slu7 Polr2I Pkc98E MED19 Hydr1 Golgin104 CG9107 CG7430 CG7276 CG7275 CG31321 CG2712 CG18659 AP-1-2beta neur lilli l(2)gl hyx dia Ubc10 U3-55K Smyd4-4 SkpB
Rhau NTPase CG5033 CG30349 CG11050 CCT8 wda inc Sply Epg5 CG6984 CG14795 Pex11c wap mldr lace dind chb Usp2 Tsen15 Rpt4 DNAlig3 CG7706 CG31759 CG10139
pll coro TfIIA-L RpL41 NaCP60E MESR6 Fitm Corin CG1598 CG12084 AlaRS-m tea r2d2 fidipidine csul Jupiter Herp CG1513 CG14710 stmA lute Sans SCCRO3 CG3566 mv
SCOT S6KL Pfk ND-13A Msp300 CG6961 CG5886 CG33502 CG32857 CG32500 CG14545 crc Vta1 Uck Pop1 Mondo Mlc-c Hph CG7970 CG7420 CG34290 CG30020 Enoph Adk3 mus81
mRpS21 crok Taf2 SLIRP2 PIG-B Mkk4 Ino80 Droj2 CalpB CG6583 Aptx CG3704 CG32814 CG32263 CG32262 CG3021 CG12096 CG11638 Bap60 sw spas dlp cno Spt3 RecQ5
Miro Mbs Fibp Diap1 Deaf1 DCAF12 CG43367 obe gig anchor Vps60 VhaM9.7-c Trissin Rcd5 Naa30A ClC-c CG8155 CG5235 CG4707 CG42361 CG42360 CG11593 CG11409 Arf6 rux
pigeon Pss gammaTub37C alph Pgant1 Men-b MCTS1 LSm7 CG6051 Nubp2 CG42446 CG31041 CG17931 CG11248 BuGZ Als2 AGBE pic mfrn mRpS14 l(2)k05819 Zdhhc8 Sbf Pldn PNPase
Naa15-16 LysRS Gprk2 Gp93 Cht2 CG8001 CG7966 CG7518 CG44194 Hecw CG3652 CG32533 CG2790 CG17327 CG14135 CG12851 CG1142 BCL7-like Zwilch RhoGAP71E Pof IleRS Hem D19B CheA56a
CG7656 CG7101 CG4806 CG43293 CG33228 CG30122 CG2017 CG1542 phr p24-2 mld eas Unc-115b Pp2B-14D Pglym78 CG4645 CG32939 CG30383 CG18542 CG13625 CG11882 Brms1 Alas trr mRpS24
mRpL16 dor cyst Wdr62 Vha55 Snx3 Polr2E ND-B14 Hgsnat CG5969 Ddrgk1 CG4866 CG4041 CG32428 Apc2 APC10 m-cup lectin-22C beg ana1 Su(dx) Strip Rint1 RhoGEF4 Gtpx
MED14 Det Smug CG4619 Arglu1 CG14411 CG14408 CG13623 Datp snama mtm fand SerT Sec61gamma PIG-Z GlcAT-S CG9117 CG6191 CG5510 CG45088 CG45069 CG12237 mus301 hop

Factor: nsl1 (non-specific lethal 1)
